Organism: Caenorhabditis elegans
Source: WormEnrichr library GO Molecular Function 2018
Set type: genes annotated to a Gene Ontology molecular function

Genes (19):
ubh-2, math-33, usp28, atx-3, vms-1, otub-1, ubh-1, cyld-1, usp-5, cyk-3, T05H10.1, F37A4.5, usp-46, chtb-2, rpn-11, ubh-3, josd-1, ubh-4, otub-2

Gene list: thiol-dependent ubiquitin-specific protease activity (GO:0004843)
